microRNA set: protein deacetylation (GO:0006476)
Species: Mus musculus
Database: miEAA, GO Annotations indirect mature

microRNAs (43):
mmu-miR-10a-5p mmu-miR-1192 mmu-miR-133a-3p mmu-miR-138-5p mmu-miR-140-5p mmu-miR-146b-5p mmu-miR-155-5p mmu-miR-1927 mmu-miR-1930-5p mmu-miR-195a-5p mmu-miR-199a-5p mmu-miR-1a-3p mmu-miR-200a-3p mmu-miR-204-5p mmu-miR-206-3p mmu-miR-217-5p mmu-miR-22-3p mmu-miR-2861 mmu-miR-29a-3p mmu-miR-29b-3p mmu-miR-29c-3p mmu-miR-324-3p mmu-miR-329-3p mmu-miR-340-5p mmu-miR-34a-5p
mmu-miR-362-3p mmu-miR-362-5p mmu-miR-377-3p mmu-miR-384-3p mmu-miR-466f-3p mmu-miR-466i-3p mmu-miR-466m-3p mmu-miR-466o-3p mmu-miR-495-3p mmu-miR-500-3p mmu-miR-501-3p mmu-miR-5129-5p mmu-miR-677-5p mmu-miR-705 mmu-miR-758-3p mmu-miR-7a-5p mmu-miR-7b-5p mmu-miR-9-5p
